CHITOTRIOSIDASE DEFICIENCY
Homo sapiens, Rat Genome Database disease ontology annotations

Identifier: DOID:9004182
Synonyms: CHITD
Parent terms: is a inherited metabolic disorder
Evidence codes: IAGP association of genotype and phenotype

Genes annotated directly (1):
- CHIT1 (chitinase 1): IAGP from ClinVar; IAGP from OMIM; IAGP from ClinVar PMID:17464953; 2 more
